Organism: Bos taurus
Source: Gene Ontology annotations
Aspect: biological process
Further genes annotated only to more specific terms: 562
Evidence codes: IBA biological aspect of ancestor; IEA electronic annotation; ISS sequence or structural similarity

Genes annotated directly (8):
- CITED1 (Cbp/p300 interacting transactivator with Glu/Asp rich carboxy-terminal domain 1): involved in, ISS; IBA
- CITED2 (Cbp/p300 interacting transactivator with Glu/Asp rich carboxy-terminal domain 2): involved in, ISS; IBA; IEA
- ID2 (inhibitor of DNA binding 2): involved in, ISS (has input UniProtKB:P35428); IEA
- INO80E (INO80 complex subunit E): involved in, IEA; IBA
- JUN (Jun proto-oncogene, AP-1 transcription factor subunit): involved in, IEA; ISS PMID:22083952
- LBH (LBH regulator of WNT signaling pathway): involved in, ISS; IBA
- MLLT11 (MLLT11 transcription factor 7 cofactor): involved in, ISS; IBA; IEA
- USP16 (ubiquitin specific peptidase 16): involved in, ISS; IBA; IEA

Genes annotated directly: involved in, IEA (367):
A0AAA9SKG6, A0AAF6ZDH4, AATF, ACTL6A, ACTN2, ACTN4, ACTR5, ACVRL1, AIRE, ALX1, ANKRD1, APEX1, APOE, AR, ARGLU1, ARHGEF11, ARID5B, ARL2BP, ARNT2, ATAD2, ATF5, ATF7IP, ATMIN, ATN1, ATXN7L3,
BICRA, BLM, BMAL1, BMAL2, BMP10, BMP7, BRCA2, BRD7, BRPF1, BTRC, BUD31, CALCOCO1, CAMK4, CASZ1, CBFB, CCAR1, CCDC124, CD274, CDCA4, CDH1, CHD8, CHEK2, CHURC1, CLOCK, CNBP,
CNOT9, COL1A1, CRAMP1, CREB3L2, CREB5, CREBBP, CTBP1, CTBP2, CTCFL, DAXX, DAZAP2, DEAF1, DTX3L, DYRK1B, E2F1, E2F5, EBF3, EDRF1, EGR2, ELF1, ELF2, ELF4, ELK1, EOMES, EP300,
EPO, ESRRG, ETS1, ETV1, ETV4, ETV5, FEZF1, FGF10, FGF23, FGF7, FOS, FOSL2, FOXA2, FOXC1, FOXC2, FOXE1, FOXF1, FOXF2, FOXH1, FOXJ1, FOXK1, FOXK2, FOXM1, FOXO3, FOXP3,
FUS, FZD7, G3MYD1, GATA1, GATA4, GATA5, GATA6, GDF2, GDF7, GLIS2, GPBP1, GPBP1L1, GREM1, GRHL2, GTF2H1, HAS3, HCFC1, HCFC2, HDAC1, HES1, HINFP, HMBOX1, HMGB2, HNF1A, HNF1B,
HNF4A, HNF4G, HOXC13, HSF5, IGF1, IL10, IL1B, IL6, ILF3, ILK, ING4, INO80B, INO80C, INPP5K, IRF3, IRF4, IRF7, JADE1, JMY, KAT2A, KAT5, KAT6A, KAT6B, KAT8, KCNH2,
KDM5A, KDM7A, KLF1, KLF15, KLF2, KLF4, KLF7, KMT2E, LEF1, LHX2, LHX3, LHX5, LRP5, LRP6, LYL1, MAML1, MAP3K12, MAPRE3, MAZ, MCIDAS, MCRS1, MED1, MED12, MED16, MED17,
MED20, MED24, MED27, MED4, MED6, MEF2A, MEF2B, MEF2D, MESP1, MGA, MID2, MITF, MLXIPL, MMS19, MRPL12, MSL1, MSL2, MSL3, MSTN, MTA1, MTA3, MTDH, MYB, MYCBP, MYCN,
MYOCD, NAA15, NACA, NANOG, NCOA4, NCOA6, NEK4, NEUROD1, NEUROG3, NFE2L2, NFIA, NFIB, NFIC, NFIX, NIBAN2, NOS1, NOTCH1, NPAS2, NPAT, NR1I2, NR3C1, NR4A3, NSD1, NSD3, NUP62,
NUP98, PARK7, PARP9, PAX2, PDLIM1, PHF8, PHIP, PICALM, PIM2, PITHD1, PITX3, PKN1, POU2AF2, POU3F3, PPARD, PRDM10, PRDM16, PRKCB, PSMC3IP, PTCH1, PTF1A, RAI1, RAP2C, RELA, RERE,
RET, RFX6, RFX7, RGMB, RNF10, RNF14, RORB, RSF1, RUNX1, RUNX2, RUNX3, RUVBL1, RUVBL2, RWDD1, RXRA, RXRB, RYBP, SALL1, SHH, SIX1, SKAP1, SLC30A9, SMAD2, SMAD3, SMARCA2,
SMARCA4, SMARCD3, SMO, SNAI1, SOST, SOX10, SOX8, SOX9, SPP1, SRA1, SREBF1, SSBP3, SUPT7L, TACC1, TADA1, TADA2A, TADA2B, TADA3, TAF5L, TAF6L, TAL1, TASP1, TBR1, TBX1, TBX10,
TBX15, TBX18, TBX19, TBX2, TBX20, TBX21, TBX22, TBX3, TBX4, TBX5, TBX6, TBXT, TCF12, TCF3, TCF4, TDRD3, TEAD2, TESC, TFEB, TFPT, TGFB1I1, THRAP3, TLE3, TP63, TRIM14,
TRIM15, TRIM16, TRIM24, TRIM28, TRIM32, TRIM38, TRIM62, TRIM8, TRIP4, TSC22D1, UBE2L3, UCHL5, USP21, VEZF1, VGLL2, WAC, WDR77, WNT1, WNT4, WNT5A, WT1, WWC1, XPC, XRCC6, YAF2,
YAP1, YWHAH, YY1, ZBTB17, ZBTB49, ZFHX3, ZFPM2, ZNF281, ZNF318, ZNF341, ZNF410, ZNF423, ZNF516, ZNF541, ZNF711, ZXDB, ZXDC

Genes annotated directly: involved in, IEA; ISS (13):
BMP4 BRCA1 CEP290 DNAJC2 ENY2 FANK1 HIF1A IRF1 KDM8 MAD2L2 STAT3 TFE3 TGFB1

Genes annotated directly: involved in, IBA (15):
- AFAP1L2 (actin filament associated protein 1 like 2)
- ANKRD49 (ankyrin repeat domain 49)
- ARID1B (AT-rich interaction domain 1B)
- BICRAL (BICRA like chromatin remodeling complex associated protein)
- CITED4 (Cbp/p300 interacting transactivator with Glu/Asp rich carboxy-terminal domain 4)
- DYRK1A (dual specificity tyrosine phosphorylation regulated kinase 1A)
- ING1 (inhibitor of growth family member 1)
- ING2 (inhibitor of growth family member 2)
- KMT2B (lysine methyltransferase 2B)
- MED30 (mediator complex subunit 30)
- MSANTD1 (Myb/SANT DNA binding domain containing 1)
- MYRF (myelin regulatory factor)
- MYRFL (myelin regulatory factor like)
- WBP2 (WW domain binding protein 2)
- WBP2NL (WBP2 N-terminal like)

Genes annotated directly: involved in, IBA; IEA (14):
IL4, ARID1A, NDP, MLLT3, CXXC1, TP53INP1, GPATCH3, TP53INP2, SFR1, KMT2A, ILF2, RNF6, ZFP90, SMARCC1

Genes annotated directly: involved in, ISS (28):
ATF4 CAPN3 CDK2 CREB1 CREBL2 CTNNB1 DDIT3 EGR1 FOXL2 GATA3 IRF6 JMJD6 MEF2C NFYA NPM1 NR1D1 NR1H2 NR2F2 OSR2 OTX2 PAX6 PPARG PPARGC1A RNF20 SCX
SS18L1 TGFBR1 ZP3

Genes annotated directly: involved in, ISS; IEA (13):
BCL3 ESR1 ESR2 F2R HOXA11 INHBA MT3 MYC NFIL3 NKX3-1 NME2 NR1H3 QRICH1

Complexes and other annotated entities (2):
- sRNA (ENSBTAG00000051143.1): involved in, IEA
- sRNA (ENSBTAG00000053796.1): involved in, IEA

GO term: positive regulation of DNA-templated transcription
Any process that activates or increases the frequency, rate or extent of cellular DNA-templated transcription.
Identifier: GO:0045893
Synonyms: positive regulation of cellular transcription, DNA-dependent; positive regulation of transcription, DNA-dependent; positive regulation of transcription, DNA-templated; up regulation of transcription, DNA-dependent; up-regulation of transcription, DNA-dependent; upregulation of transcription, DNA-dependent
Parent terms: is a regulation of DNA-templated transcription; is a positive regulation of RNA biosynthetic process
Regulates: positively regulates DNA-templated transcription
Child terms with annotated genes: positive regulation of DNA-templated transcription, elongation (21); positive regulation of transcription by RNA polymerase I (23); positive regulation of transcription by RNA polymerase II (701); positive regulation of transcription by RNA polymerase III (15); carbon catabolite activation of transcription (4); positive regulation of termination of DNA-templated transcription (3); positive regulation of miRNA transcription (35); positive regulation of mitochondrial transcription (2); positive regulation of DNA-templated transcription initiation (32)
